# scube2

Organism: Danio rerio
Source: FishEnrichr library GO Biological Process 2018
Set type: genes annotated to a Gene Ontology biological process

Genes (33):
six1b b3galnt2 myo18ab inpp5ka scube1 chrna1 mtmr12 myod1 adss1 igfn1 lmod3 smo myf5 col6a2 emilin3a pbx2 myo18aa myhz2 spry4 gne obsl1a tgfbi lgals2a nphs1 plod2
mybpc2b pbx4 inpp5kb obsl1b lef1 six1a mtm1 mybpc2a
